Transcription factor: SIX6 (SIX homeobox 6)
Species: Homo sapiens
Database: ChEA3 tissue library, retina
Content: genes co-expressed with the factor in samples of this tissue

Co-expressed genes (300):
ADGRB3, ZNF608, EFS, MEIS1, DISP3, BRSK2, SORCS2, JAKMIP2, ADGRA1, TUBB2B, FEZF2, RP3-403A15.5, COL2A1, PTPRO, SRGAP3, MSI1, MVB12B, CELF3, ACTL6B, STOX2, CRACD, TMTC4, RGS12, RNF144A, MCF2L,
DNMT3A, CHD7, BEND5, RCOR2, TMEM151B, DCLK2, DPYSL5, ZNF423, CRB1, ZSWIM5, CPLX2, KCNMB4, MYO16, CELSR3, NRCAM, SSBP2, TRH, THSD7A, CASTOR3P, DACH1, ACVR2B, PRDM13, DLL1, ATL1, CNTFR,
RAX, KMT5B, MAPK8, MAPK10, ANKRD65, ASTN1, SEMA6A, ACVR2A, LY6H, CUX2, BSN, SEMA6C, KAT6B, TEKT2, SLC4A8, TRIM24, CNTRL, ZXDC, DCLK1, EML1, SHF, ADGRL2, MTCL3, ACAP3, MAGI1,
PCDH8, GRIP1, NYAP1, RIMS3, NUDT3, SALL4P7, CADM3, ARHGEF26, NIN, ZNF354C, TTC21B, LRRN3, GRIA4, EPB41, RGS16, PLCL2, KLF12, CACNA2D2, GDAP1, NRXN1, HECTD4, MAP6, EPC2, METTL3, FZD3,
TRIM71, CLVS1, SORCS1, KLHDC8A, SOX2, ATP6V1B1, ARMC8, CRMP1, ROBO2, COX5BP6, VSX2, FOXN4, TRIM9, MLLT10, TOP2B, ADD2, APBB3, STXBP5L, ZIC2, REM2, TMEM178A, ARHGEF7, IP6K2, FZD5, NPTX2,
ZFP62, REV1, RFX3, DTX4, AKT3, KALRN, GALNT8, INPP5F, CDON, PPM1L, RP11-96L14.8, RUFY3, PURG, USP47, PSPC1, SPSB4, LRRC3B, BCL7A, LRFN5, KIDINS220, FXYD6, ANKRD10, PLEKHA8, PTCH1, PTBP2,
CSRNP3, NR2E1, SLC35F1, PTPRD, CLASP2, TAGLN3, KAT6A, ZNF385D, CTNND2, KANSL3, BHLHE22, MACROH2A1, CNIH2, CXXC4, ZNF512, PKDCC, PLXNC1, ADAM22, HMX1, UNC5C, CLASP1, DPYSL4, PHF14, GPRIN1, PUM1,
ST18, AKAP6, MARK1, KIAA1958, SLAIN1, C2CD5, MATR3, STON2, KIAA1549, FYN, POU2F1, ZNF638, ZNF3, GRM3, WDR48, ZIC5, MSL2, HES6, SHD, BARHL2, NCAM1, NWD2, KIF1B, ZEB2, PCDH9,
NSG2, PTPRG, RASSF4, ZIC1, MEGF10, PAN3, PLCH1, GTF2IRD2B, FNDC5, EPM2AIP1, LSM11, FSTL4, TNKS, FBXW7, PLEKHG1, ZBTB10, PRKRA, TET1, FAM184A, PAX6, RALYL, CARMIL3, FXYD6-FXYD2, CADPS, TOX,
IGSF9, PCGF3, MYCBP2, REPS1, TMTC2, PDIK1L, GPR153, CD200, EPHA3, MAML3, TMEFF1, ZNF248, ZNF250, PLPPR1, CAMK4, CEP41, AGO4, SECISBP2, NBEA, BRINP1, GREB1, RBM4B, RASGEF1B, PHF2, STMN4,
PCM1, AIF1L, FAM13C, NEUROG2, KIF5C, NES, PASK, MAB21L1, TMEM169, UBR5, ERC2, C3orf70, KMT2C, TRDMT1, CCNA1, SOX11, LANCL2, MAGI3, STRBP, ANKS1A, C2orf68, DOP1A, GPBP1, LRRC10B, ADGRL3,
GABBR2, SEMA5B, DPYSL2, N4BP2, SYT7, IGSF9B, SLCO5A1, ZKSCAN7, ZNF292, ZDHHC17, BACH2, NSD1, CHD4, NRARP, PTF1A, SSBP3, ABAT, GRIA1, TENM4, ABCC8, TSPYL5, HMGN3, KCNQ2, TRIB2, ZNF502
